# DNAJC9

Organism: Homo sapiens
Source: miEAA, NPInter mature

microRNAs (32):
- hsa-miR-103a-2-5p
- hsa-miR-526b-3p
- hsa-miR-148b-3p
- hsa-miR-34b-3p
- hsa-miR-3132
- hsa-miR-650
- hsa-miR-15b-3p
- hsa-miR-421
- hsa-miR-26a-2-3p
- hsa-miR-106b-3p
- hsa-miR-195-3p
- hsa-miR-1231
- hsa-miR-375-3p
- hsa-miR-615-3p
- hsa-miR-20b-3p
- hsa-miR-497-3p
- hsa-miR-16-1-3p
- hsa-miR-26a-1-3p
- hsa-miR-106a-3p
- hsa-miR-340-5p
- hsa-miR-302a-3p
- hsa-miR-30c-1-3p
- hsa-miR-302b-3p
- hsa-miR-424-3p
- hsa-miR-30c-2-3p
- hsa-miR-1299
- hsa-miR-93-3p
- hsa-miR-922
- hsa-miR-107
- hsa-miR-15a-3p
- hsa-miR-519d-3p
- hsa-miR-628-3p
